# LINC00642

Organism: Homo sapiens
Source: Enrichr library lncHUB lncRNA Co-Expression
Set type: genes whose expression correlates most with the named gene across public RNA-seq samples
Resource: https://amp.pharm.mssm.edu/lnchub/

Genes (100):
- AKAIN1 (A-kinase anchor inhibitor 1)
- APLP1 (amyloid beta precursor like protein 1)
- ATP1A3 (ATPase Na+/K+ transporting subunit alpha 3)
- B3GNT4 (UDP-GlcNAc:betaGal beta-1,3-N-acetylglucosaminyltransferase 4)
- BEGAIN (brain enriched guanylate kinase associated)
- BEX1 (brain expressed X-linked 1)
- BSCL2 (BSCL2 lipid droplet biogenesis associated, seipin)
- CACNA2D3 (calcium voltage-gated channel auxiliary subunit alpha2delta 3)
- CAMK2B (calcium/calmodulin dependent protein kinase II beta)
- CCDC184 (coiled-coil domain containing 184)
- CDK5R2 (cyclin dependent kinase 5 regulatory subunit 2)
- CELF3 (CUGBP Elav-like family member 3)
- CELF4 (CUGBP Elav-like family member 4)
- CFAP20 (cilia and flagella associated protein 20)
- CHGA (chromogranin A)
- CHGB (chromogranin B)
- CHRNA3 (cholinergic receptor nicotinic alpha 3 subunit)
- CHRNB4 (cholinergic receptor nicotinic beta 4 subunit)
- CPLX2 (complexin 2)
- CYB561 (cytochrome b561)
- DBH (dopamine beta-hydroxylase)
- DDC (dopa decarboxylase)
- DGKK (diacylglycerol kinase kappa)
- DIABLO (diablo IAP-binding mitochondrial protein)
- DISP2 (dispatched RND transporter family member 2)
- DKK3 (dickkopf Wnt signaling pathway inhibitor 3)
- DRD2 (dopamine receptor D2)
- DUSP26 (dual specificity phosphatase 26)
- EPHA8 (EPH receptor A8)
- FAIM2 (Fas apoptotic inhibitory molecule 2)
- FAM163A (family with sequence similarity 163 member A)
- GCH1 (GTP cyclohydrolase 1)
- GNG8 (G protein subunit gamma 8)
- GPR22 (G protein-coupled receptor 22)
- HAND2 (heart and neural crest derivatives expressed 2)
- HCN1 (hyperpolarization activated cyclic nucleotide gated potassium channel 1)
- HNRNPUL2-BSCL2 (HNRNPUL2-BSCL2 readthrough (NMD candidate))
- INA (internexin neuronal intermediate filament protein alpha)
- JAKMIP1 (janus kinase and microtubule interacting protein 1)
- KCNB2 (potassium voltage-gated channel subfamily B member 2)
- KCNG4 (potassium voltage-gated channel modifier subfamily G member 4)
- KCNQ2 (potassium voltage-gated channel subfamily Q member 2)
- L1CAM (L1 cell adhesion molecule)
- LIN7B (lin-7 cell polarity scaffold B)
- MAB21L1 (mab-21 like 1)
- MAB21L2 (mab-21 like 2)
- MAGEE2 (MAGE family member E2)
- MAP6 (microtubule associated protein 6)
- MARCHF11 (membrane associated ring-CH-type finger 11)
- MARCHF4 (membrane associated ring-CH-type finger 4)
- MINAR2 (membrane integral NOTCH2 associated receptor 2)
- MRAP2 (melanocortin 2 receptor accessory protein 2)
- NAP1L5 (nucleosome assembly protein 1 like 5)
- NEUROD4 (neuronal differentiation 4)
- NSG2 (neuronal vesicle trafficking associated 2)
- PAK3 (p21 (RAC1) activated kinase 3)
- PCBP3 (poly(rC) binding protein 3)
- PCSK1N (proprotein convertase subtilisin/kexin type 1 inhibitor)
- PDZD8 (PDZ domain containing 8)
- PHOX2A (paired like homeobox 2A)
- PHOX2B (paired like homeobox 2B)
- PLCD4 (phospholipase C delta 4)
- PLCXD3 (phosphatidylinositol specific phospholipase C X domain containing 3)
- PRCD (photoreceptor disc component)
- PRPH (peripherin)
- PTPRN (protein tyrosine phosphatase receptor type N)
- QDPR (quinoid dihydropteridine reductase)
- RAB3C (RAB3C, member RAS oncogene family)
- RIMBP2 (RIMS binding protein 2)
- RIPPLY2 (ripply transcriptional repressor 2)
- RUNDC3A (RUN domain containing 3A)
- SCG2 (secretogranin II)
- SCG5 (secretogranin V)
- SCN3B (sodium voltage-gated channel beta subunit 3)
- SEZ6L2 (seizure related 6 homolog like 2)
- SHF (Src homology 2 domain containing F)
- SLC18A2 (solute carrier family 18 member A2)
- SLC24A2 (solute carrier family 24 member 2)
- SLC6A2 (solute carrier family 6 member 2)
- SPOCK3 (SPARC (osteonectin), cwcv and kazal like domains proteoglycan 3)
- ST8SIA3 (ST8 alpha-N-acetyl-neuraminide alpha-2,8-sialyltransferase 3)
- STMN2 (stathmin 2)
- SYP (synaptophysin)
- SYT2 (synaptotagmin 2)
- SYT4 (synaptotagmin 4)
- SYT5 (synaptotagmin 5)
- TAGLN3 (transgelin 3)
- TCEAL7 (transcription elongation factor A like 7)
- TERF2IP (TERF2 interacting protein)
- TH (tyrosine hydroxylase)
- TLX2 (T cell leukemia homeobox 2)
- TMEM130 (transmembrane protein 130)
- TMEM179 (transmembrane protein 179)
- TMIE (transmembrane inner ear)
- TMOD1 (tropomodulin 1)
- TPBGL (trophoblast glycoprotein like)
- TSTD2 (thiosulfate sulfurtransferase like domain containing 2)
- TUB (TUB bipartite transcription factor)
- UCHL1 (ubiquitin C-terminal hydrolase L1)
- VWA5B2 (von Willebrand factor A domain containing 5B2)
